# SOX6 (SRY-box transcription factor 6)

Organism: Homo sapiens
Source: ChEA3 tissue library, all tissues
Content: genes co-expressed with the factor in samples of this tissue

Co-expressed genes (300):
MAP2, ARMS2, FXYD6, CRB1, FUT9, RO60, SNTG1, SETBP1, PDE1A, PAQR8, TCF12, PDZRN4, C18orf32, PFN2, GRIA4, ADGRB3, WNK3, IFT81, WSCD1, LSAMP, SRGAP3, GSTA4, FZD3, SCRG1, KPNA6,
RFTN2, NCAN, NRXN3, NLGN3, FEZ1, SLITRK2, GRIA3, MN1, FNBP1L, POU3F3, LHFPL3, DPYSL5, KLHL9, DLX2, MAGI2, RRAGB, FOXG1, GNG2, C3orf70, NALCN, WSB1, GAD1, MAGED4B, RFX3, RAB3IP,
NLGN1, PHYHIPL, RUFY3, TSBP1, FAM110B, APC, LL0XNC01-240C2.1, MAPK10, DNAAF9, TRMT10B, NRCAM, SCD5, LHFPL5, NREP, PPP2R3A, ATAT1, MLLT11, TULP4, NXPH1, DACH2, MAGED1, TIGD4, LHX6, TTC3, ASCL1,
DPYSL2, PGAP1, ZNF624, REV3L, MARCKS, SLC1A3, FAM13C, MCF2L2, SLC35F1, SSBP2, TUBA1A, CDH2, MARCHF6, SEPTIN7, NF1, DLX5, CRMP1, PCDHB16, STMN1, CBX5, TRIM36, POU3F4, RTN1, PTPRZ1, HSDL1,
IZUMO2, USP33, ASB3, EMSY, CSRNP3, DNAJC18, ZNF292, GET1, ST8SIA2, CHD9, TOX3, ZBTB20, ZNF19, PDS5B, TCF4, NAP1L3, NRXN1, NUDT11, STXBP4, ZC3H6, FAM181B, GPM6B, SOX11, RIC3, ZBTB8B,
LRRTM2, RP11-153M7.3, SNX27, MTSS1, OLIG2, RNF180, PCCA, MARK1, CDO1, RP5-1000K24.2, ARX, SEMA6D, ARL10, RSPRY1, AL356053.1, MTRNR2L12, SFTA3, PFKM, ORC4, SYT11, SPAG16, HTN1, LRRC4C, ZNF568, PLIN5,
ASPA, TSPAN3, SCG3, DCDC1, AF186192.5, GRM7, CCDC30, DIP2C, ABI2, MAGEL2, PCDH15, SPTB, PDGFRA, CFL1P1, KIF3A, RP1-76C18.1, ZNF626, ZNF891, CTD-2542C24.14, SGCB, ZDHHC15, SOX4, ABAT, RP11-307A17.2, MBD5,
KCNE4, ZNF462, CCND2, ZKSCAN3, FAM106A, NKX2-1, ETV1, CCP110, SPECC1, ZNF714, GSG1, SAMD8, NPHP1, ZNF713, SPATA6L, EPHA5, KLHL33, GPM6A, PTPN4, REEP1, ZNF677, DLX1, RUNX1T1, SLC9A4, MAP3K13,
TNR, KIF21A, C14orf132, ERV3-1, PDE6A, AC005154.8, MAGEH1, ARNT2, BEX1, ZNF286A, GRM6, SRP9, RUFY2, CPEB4, NUDT3, ALG11, ZNF441, FGF13, NHSL1, CTB-159G17.3, HECTD2, GABARAPL2, GTF2IRD2B, GRIP2, STOX2,
PCDHB2, SCAI, LYRM2, TUBB2B, TBC1D7, MMP16, AP4S1, FBXL2, KCNV1, PRLHR, CCDC82, KIFAP3, RCN2, GTF2IP7, SNCAIP, ENAH, RILPL1, ZNF397, PKD1L2, NOVA1, ANKRD20A3P, IFT88, ST8SIA5, SANBR, FSIP2,
ZNF536, UGGT2, ZFP1, METTL14, TOX, NPAS3, ZNF774, BAZ2B, FANCD2P2, FAM171B, GRIA1, NOS1, TCF23, EPHA3, AMN1, PNMA2, FBXL20, ST8SIA1, DLX6, TEX35, MOGAT3, JAKMIP2, SEZ6L, FBXO21, LUZP2,
AL365202.1, SLC6A1, MORF4L1, SPTA1, EFCAB5, ARSK, DTNA, B3GAT2, RANBP17, PCDHB13, CADM2, CLASP2, LRFN5, ASB8, ANKLE1, MAGED4, PTGR2, ZNF793, ZNF382, RPL12P28, PABPC1P11, ANKRD36, KIDINS220, BRD3, ZNF286B
